Germ cells, Embryos
Danio rerio, singleCellBase

Subtypes: Primordial germ cells
Papers: A single-cell transcriptome atlas for zebrafish development
Tissue: Embryos

Markers, PMID 31782996 (4):
ddx4 dnd1 nanos3 Piwi2
